# KIAA0141

Organism: Homo sapiens
Source: miEAA, miRTarBase mature

microRNAs (3):
- hsa-let-7b-5p
- hsa-let-7c-5p
- hsa-miR-125b-5p
